Organism: Caenorhabditis elegans
Source: Alliance of Genome Resources disease annotations
Evidence codes: IEA electronic annotation

Associated genes (1):
- F22B5.10 (Calcium load-activated calcium channel homolog): implicated via orthology, IEA based on Tmco1 (Mmu)

Further genes annotated to more specific terms (1):
- F44E7.9 (Rab5-interacting protein)

Disease: craniofacial dysmorphism, skeletal anomalies, and mental retardation syndrome
A syndrome that is characterized by abnormal development of the brain and structures in the face and torso including facial dysmorphism, intellectual deficit costovertebral abnormalities, and delayed development of speech and movement (motor) skills.
Identifier: DOID:0081072
Synonyms: cerebro-facio-thoracic dysplasia; cerebrofaciothoracic dysplasia; CFSMR; craniofacial dysmorphism, skeletal anomalies, and impaired intellectual development syndrome; Pascual-Castroviejo syndrome; TMCO1 defect syndrome
Parent terms: is a intellectual disability; is a syndrome; is a Multiple Abnormalities
Child terms with annotated genes: craniofacial dysmorphism, skeletal anomalies, and impaired intellectual development syndrome 1 (1); craniofacial dysmorphism, skeletal anomalies, and impaired intellectual development syndrome 2 (1)
